histone deubiquitinase activity
Xenopus tropicalis, Gene Ontology annotations

A deubiquitinase that cleaves ubiquitin from a histone protein to which it is conjugated.

Identifier: GO:0140934
Parent terms: is a deubiquitinase activity; is a histone modifying activity
Aspect: molecular function
Evidence codes: IEA electronic annotation

Genes annotated directly (2):
- mindy2 (to MINDY lysine 48 deubiquitinase 2): enables, IEA
- mindy1 (MINDY lysine 48 deubiquitinase 1): enables, IEA
